GO term: contractile ring
Species: Gallus gallus
Database: Gene Ontology annotations
Description: A cytoskeletal structure composed of filamentous protein that forms beneath the membrane of many cells or organelles, in the plane of cell or organelle division. Ring contraction is associated with centripetal growth of the membrane that divides the cytoplasm of the two daughter cells or organelles.
Identifier: GO:0070938
Parent terms: is a cellular anatomical structure
Child terms with annotated genes: actomyosin contractile ring (4)
Aspect: cellular component
Evidence codes: IBA biological aspect of ancestor; IEA electronic annotation

Genes annotated directly (7):
- PRC1 (protein regulator of cytokinesis 1): located in, IEA
- DAG1 (dystroglycan 1): located in, IEA
- ALKBH4 (alkB homolog 4, lysine demethylase): is active in, IBA | located in, IEA
- KIF20B (kinesin family member 20B): located in, IEA
- PDXP (pyridoxal phosphatase): colocalizes with, IEA
- UTRN (utrophin): colocalizes with, IEA
- BLOC1S6 (biogenesis of lysosomal organelles complex 1 subunit 6): is active in, IEA

Further genes annotated to more specific terms (4):
- ANLN (anillin actin binding protein)
- MAEA (macrophage erythroblast attacher, E3 ubiquitin ligase)
- MYH9 (myosin, heavy chain 9, non-muscle)
- RTKN (rhotekin)
